Organism: Sus scrofa
Source: Gene Ontology annotations
Aspect: biological process
Evidence codes: IEA electronic annotation; IMP mutant phenotype

Genes annotated directly (2):
- MPV17L (MPV17 mitochondrial inner membrane protein like): involved in, IEA
- PRL (prolactin): involved in, IMP (occurs in granulosa cell) PMID:24530842

GO term: negative regulation of hydrogen peroxide biosynthetic process
Any process that decreases the rate, frequency or extent of hydrogen peroxide biosynthesis. The chemical reactions and pathways resulting in the formation of hydrogen peroxide (H2O2), a potentially harmful byproduct of aerobic cellular respiration which can cause damage to DNA.
Identifier: GO:0010730
Synonyms: negative regulation of hydrogen peroxide biosynthesis
Parent terms: is a negative regulation of hydrogen peroxide metabolic process; is a regulation of hydrogen peroxide biosynthetic process; is a negative regulation of reactive oxygen species biosynthetic process
Regulates: negatively regulates hydrogen peroxide biosynthetic process
